negative regulation of extrinsic apoptotic signaling pathway in absence of ligand
Homo sapiens, miEAA, miRPathDB GO Biological process mature

microRNAs (20):
hsa-miR-206, hsa-miR-181c-5p, hsa-miR-138-5p, hsa-miR-125a-5p, hsa-miR-451a, hsa-miR-126-3p, hsa-miR-181b-5p, hsa-miR-153-3p, hsa-miR-143-3p, hsa-miR-96-5p, hsa-miR-125b-5p, hsa-miR-29b-3p, hsa-miR-133b, hsa-miR-422a, hsa-miR-193b-3p, hsa-miR-181a-5p, hsa-miR-495-3p, hsa-miR-326, hsa-miR-34a-5p, hsa-miR-184
